Organism: Mus musculus
Source: miEAA, miRTarBase mature

microRNAs (1):
- mmu-miR-205-5p

microRNA set: Lrrk2
